Set: p1 part of the substantia nigra compacta
Species: Mus musculus
Database: Enrichr library Allen Brain Atlas
Set type: genes expressed above or below the brain average in a brain structure
Resource: http://www.brain-map.org/

Up-regulated or higher (301):
Abca1, Abo, Acyp1, Adamtsl1, Adcy7, Adgrv1, Ahnak, Aldh1a1, Aldh1a2, Aldh1l1, Alppl2, Angptl3, Angptl7, Ankrd34b, Anxa1, Ap2m1, Apba1, Apoc4, Aqp9, Arl14, Asb11, Asf1a, Aspn, Atic, Awat2,
Bbx, Bend5, Bnc2, Bnip2, Brf2, C11ORF86, C12ORF5, C14ORF39, C19ORF38, C2cd3, C5ORF28, Cabyr, Cadm2, Camsap1, Ccdc182, Ccdc63, Ccdc70, Ccn1, Cd200r1, Cd209b, Cdc42ep5, Cdc6, Cdk1, Cfap251, Cfh,
Cftr, Chrm5, Chrna4, Chrna5, Chrnb3, Cldn19, Clec4d, Clgn, Clptm1l, Clvs2, Cmbl, Cntnap4, Crybb2, CSHL1, Cst8, Ctnna1, Ctps1, CYP2F1, Cyp39a1, Dapk2, Dclre1c, Dctd, Ddc, Decr1, Dennd1b,
Dlk1, Dnai7, Dok2, Dppa4, Dppa5a, Drd2, Efcab5, Elf2, En1, F2r, Fam184a, Fam98c, Fbln1, Fbn1, Fbxl4, Fcgrt, Fchsd1, Fgf3, Fgl2, Fign, Foxa1, Foxa2, Fscn3, Gabrp, Gatad2a,
Gbp6, Gch1, Ghsr, Gimap6, Gjb6, Glyat, Gnrhr, Golt1a, Gp6, Gpr65, Gpr82, Gsdme, Gtf2a1l, Gucy2c, Haus6, Hgd, Hmgcs2, Hpgd, Hsf2bp, Hsf5, Iapp, Icam1, Icam2, Icam4, Ifrd2,
Igf2, Igsf10, Il13ra1, Il13ra2, Il1rl1, Il2rg, Ino80c, Ints9, Ipo11, Iqcj, Isl2, Itga2, Kcnd3, Kcnh6, Kcns3, KIAA1751, Kif16b, Klhl1, Lair1, Las1l, Lbh, Lck, Ldoc1, Letm2, Lipt1,
Lix1, Lox, Lpo, Lrrc3b, Lrrc69, Lyzl4, Mageh1, Magohb, Maoa, Matn1, Mboat1, Mfng, Mgp, Mif, Mmgt1, Mnat1, Mrgprf, Pip, Muc20, Mustn1, Mycbpap, Nat8b-ps, Nedd1, Nedd9, Nek5,
Nid2, Nipal1, Nipsnap3a, Nkain3, Nkain4, Notch3, Nr2e3, Ntn1, Ntsr1, Nudcd2, Nup37, Nup42, Nupr1, Or4k1, Or51b6, Or52i2, Or5a1, Or6f1, Ovca2, P2ry10, Pabpc4l, Pappa, Pard6a, Pax5, Pbx3,
Pcdha2, Pdcd1, Pglyrp1, Phospho2, Pign, Pitx2, Pla1a, Pla2g10, Pnpla2, Poldip3, Ppl, Ppp3r2, Prdm9, Prmt7, Ptger2, Ptprt, Ptpru, Rad9b, Rasip1, Rbm6, Rbms3, Rccd1, Ret, Retreg1, Rgr,
Rhbdl2, Rnase13, Rnaseh2b, Scgb3a1, Sdc2, Sema3f, Sema4d, Sema5b, Slain2, Slc10a1, Slc10a4, Slc13a1, Slc13a3, Slc17a2, Slc18a2, Slc24a1, Slc27a3, Slc46a2, Slc4a9, Rft1, Slc6a16, Slc6a20b, Slc6a3, SLCO1B3, Sncg,
Sntg2, Snx4, Spag1, Sparc, Spats1, Spats2l, Spem1, Spsb2, Styxl1, Sv2c, Taar5, Tacr3, Taf4b, Tap2, Tgfbr1, Tifa, Timcc, Tlr3, Tlr7, Tmc5, Tmem132c, Tmprss11d, Tmprss3, Trim68, Trp53i13,
Tspo2, Ttc12, Ttc23l, Ube3d, Ugdh, Ugt2a3, Unc13c, Upk3a, Vamp2, Vash2, Vill, Vmo1, Vsx1, Vtn, Vwce, Vwde, Vwf, Wasf3, Wdr25, Ydjc, Ywhaq, Zdhhc2, Zfyve19, Zmym1, ZNF420,
ZNF707

Down-regulated or lower (300):
Wasf1, Ss18, Grm6, Tmem114, Ets2, Bhlhe40, Abtb1, Plbd2, Cnot8, Srsf7, ZNF729, Bysl, Mcm7, Egln1, INS, Tbk1, Qsox2, Trio, C8ORF46, Ebf1, Mcm4, Jakmip2, Tapt1, Stim2, FCGR1A,
Foxk1, Marchf7, Txlnb, Sec24d, Acap3, Myo9b, Gstm2, Nt5dc3, Bcorl1, Mtmr3, Tsen34, C1ORF115, Hscb, Sel1l3, Rab3ip, Thsd7a, Ogfrl1, Lrp2, Rxrg, Ghrh, Tmem41a, Limd1, Prkcq, Kctd17, Galnt4,
Arhgap20, Pag1, Rfx3, Cdk6, Dlg5, Mphosph10, Ppp1r2, Lrch2, Anxa11, Clock, St6galnac4, Tm2d2, Dhx29, Il1rapl1, Msgn1, Rbm15, Zfp652, Lrp8, Rev3l, Cntnap3, Taf9b, Sowahb, Ehmt1, Ccdc97, Reln,
Arid5a, Qtrt1, Trim11, Dusp9, Stxbp5l, Eya4, Rhbdl3, Cd72, Npy, Limk1, Trhde, Exoc8, Msl1, Spag6, Spry2, Tmem209, Stk32b, Map3k5, Ell2, Sall3, Hebp2, Tubgcp6, Nrcam, Dpy19l1, Dennd1a,
Atr, Entpd5, Utp18, Crim1, Pik3cb, Synj2bp, Nol10, Fstl4, Usp3, Faah, Slc5a9, Pde6h, Sst, Psmd8, Fjx1, Zfp804a, Ppil1, Bcl11a, Catsper1, Mier3, Msl2, Myod1, C11ORF68, Htatsf1, Exoc3l2,
Eef2kmt, Sirt4, Rbfox1, Ythdc1, Camkk2, Fbxw7, Gpc1, C20ORF194, Npvf, Plpbp, Stx11, Laptm4b, C20ORF173, Disp3, Tesk1, Rgs4, Oit3, Golga7b, Grm7, Sit1, Rnf38, Camk2b, Hdac4, Eomes, Carmil2,
Nup153, Ar, Cbfb, Slurp1, Ccdc80, Ly6g6c, Erbin, Wdr33, Rnf111, Coro2b, Zc3h11a, Grb14, Amt, Rps6ka2, Phf3, Clcn1, Rhot1, Ncor1, Mgat4b, Tctn2, Slc1a3, Tmem178, Cspp1, LOC102288414, Kif21b,
Greb1l, Armc10, Pheta2, Dync2i1, Gimap4, Zfp771, Atf5, Kctd20, Snapc2, Islr2, Dtwd1, Msh6, Opn4, Gas2l1, Ly96, Abhd2, Slco1c1, Ctnna2, Ppp3ca, Gabpa, Pcdhga11, Ubxn6, Cyb5r4, Eml1, LOC730159,
Clk2, G2e3, Ankrd35, Sh3gl1, Prdm10, Acvr2a, Spock1, Fem1c, Pla2g2f, Cklf, Dpp8, Rnf41, Hsd11b1, Exoc5, Thrb, Siral2, Slc25a14, C7ORF25, Dhx32, Pdp1, Ppp1r15b, Dlgap1, Cbl, Pcdh7, Btg1,
Arl4a, C10ORF128, Neto1, Plk5, Ppargc1b, Tmem215, Armc1, Kcnab1, Med10, Hrh1, Hrh2, Midn, Golga4, Safb, Rest, Nptx2, Ift27, Pcdha12, Shc4, Cib1, Itpr3, Ints5, Endou, Notch4, Rnf19b,
Foxn4, Id2, C4ORF17, Gprc5a, Cep55, Ralgapb, Farp1, Cntn3, Gabrd, Dusp18, Utrn, Dsg2, Col27a1, Slc12a6, Acap2, Tysnd1, Fras1, Rtl5, Dusp4, Zfp451, Gnai3, Foxa3, Dync2li1, Ccdc57, Cdc26,
Fsip1, Flna, Tomm34, Otof, Nup107, Mdga2, Hivep3, DEFB116, Ca11, Slc30a5, Rhobtb2, Tmc4, Prpf38b, Ntaq1, Plxna2, Fibcd1, Tubgcp2, Mga, Chst8, Sumo3, Zfp516, Mid1, Cdk5, Wdr82, E2f5
